Organism: Homo sapiens
Source: Harmonizome dataset Pathway Commons Protein-Protein Interactions
Set type: interacting protein
Association: protein-protein associations from low-throughput or high-throughput protein-protein interaction data
Measurement: association by data aggregation

Genes (98):
- APBB1 (amyloid beta precursor protein binding family B member 1)
- ARHGAP4 (Rho GTPase activating protein 4)
- ARHGAP9 (Rho GTPase activating protein 9)
- ARHGDIA (Rho GDP dissociation inhibitor alpha)
- BAIAP2L1 (BAR/IMD domain containing adaptor protein 2 like 1)
- BID (BH3 interacting domain death agonist)
- BIRC2 (baculoviral IAP repeat containing 2)
- BIRC3 (baculoviral IAP repeat containing 3)
- BTK (Bruton tyrosine kinase)
- CACNB3 (calcium voltage-gated channel auxiliary subunit beta 3)
- CACNB4 (calcium voltage-gated channel auxiliary subunit beta 4)
- CASP10 (caspase 10)
- CASP8 (caspase 8)
- CFLAR (CASP8 and FADD like apoptosis regulator)
- CHUK (component of inhibitor of nuclear factor kappa B kinase complex)
- CLTC (clathrin heavy chain)
- CRK (CRK proto-oncogene, adaptor protein)
- DAXX (death domain associated protein)
- DLG2 (discs large MAGUK scaffold protein 2)
- DMD (dystrophin)
- DNMBP (dynamin binding protein)
- DOCK4 (dedicator of cytokinesis 4)
- EPS8L3 (EPS8 signaling adaptor L3)
- EZR (ezrin)
- FADD (Fas associated via death domain)
- FAS (Fas cell surface death receptor)
- FGR (FGR proto-oncogene, Src family tyrosine kinase)
- FN1 (fibronectin 1)
- FNBP1 (formin binding protein 1)
- FYB1 (FYN binding protein 1)
- FYN (FYN proto-oncogene, Src family tyrosine kinase)
- GRAP (GRB2 related adaptor protein)
- GRAP2 (GRB2 related adaptor protein 2)
- GRB2 (growth factor receptor bound protein 2)
- HCK (HCK proto-oncogene, Src family tyrosine kinase)
- IKBKB (inhibitor of nuclear factor kappa B kinase subunit beta)
- IKBKG (inhibitor of nuclear factor kappa B kinase regulatory subunit gamma)
- ITK (IL2 inducible T cell kinase)
- ITSN2 (intersectin 2)
- KALRN (kalirin RhoGEF kinase)
- KMT2A (lysine methyltransferase 2A)
- LCK (LCK proto-oncogene, Src family tyrosine kinase)
- LYN (LYN proto-oncogene, Src family tyrosine kinase)
- MACC1 (MET transcriptional regulator MACC1)
- MAP2K6 (mitogen-activated protein kinase kinase 6)
- MAP2K7 (mitogen-activated protein kinase kinase 7)
- MAP3K5 (mitogen-activated protein kinase kinase kinase 5)
- MAPK8 (mitogen-activated protein kinase 8)
- MIA (MIA SH3 domain containing)
- MMP7 (matrix metallopeptidase 7)
- MPP4 (MAGUK p55 scaffold protein 4)
- MSN (moesin)
- MYO15A (myosin XVA)
- NCF1 (neutrophil cytosolic factor 1)
- NCK1 (NCK adaptor protein 1)
- NCK2 (NCK adaptor protein 2)
- NCKIPSD (NCK interacting protein with SH3 domain)
- OSTF1 (osteoclast stimulating factor 1)
- PACSIN1 (protein kinase C and casein kinase substrate in neurons 1)
- PACSIN2 (protein kinase C and casein kinase substrate in neurons 2)
- PACSIN3 (protein kinase C and casein kinase substrate in neurons 3)
- PDCD6 (programmed cell death 6)
- PIK3CA (phosphatidylinositol-4,5-bisphosphate 3-kinase catalytic subunit alpha)
- PIK3CB (phosphatidylinositol-4,5-bisphosphate 3-kinase catalytic subunit beta)
- PIK3R1 (phosphoinositide-3-kinase regulatory subunit 1)
- PIN1 (peptidylprolyl cis/trans isomerase, NIMA-interacting 1)
- PRPF40A (pre-mRNA processing factor 40A)
- PSTPIP1 (proline-serine-threonine phosphatase interacting protein 1)
- PTPN12 (protein tyrosine phosphatase non-receptor type 12)
- PTPN13 (protein tyrosine phosphatase non-receptor type 13)
- RDX (radixin)
- RHOA (ras homolog family member A)
- RIMBP3C (RIMS binding protein 3C)
- SAMSN1 (SAM domain, SH3 domain and nuclear localization signals 1)
- SH3GL3 (SH3 domain containing GRB2 like 3, endophilin A3)
- SH3PXD2A (SH3 and PX domains 2A)
- SH3PXD2B (SH3 and PX domains 2B)
- SH3RF2 (SH3 domain containing ring finger 2)
- SKAP2 (src kinase associated phosphoprotein 2)
- SMPD1 (sphingomyelin phosphodiesterase 1)
- SNX18 (sorting nexin 18)
- SNX33 (sorting nexin 33)
- SNX9 (sorting nexin 9)
- SORBS3 (sorbin and SH3 domain containing 3)
- SPTA1 (spectrin alpha, erythrocytic 1)
- SRC (SRC proto-oncogene, non-receptor tyrosine kinase)
- SRGAP1 (SLIT-ROBO Rho GTPase activating protein 1)
- SRGAP2 (SLIT-ROBO Rho GTPase activating protein 2)
- SRGAP3 (SLIT-ROBO Rho GTPase activating protein 3)
- SUMO1 (small ubiquitin like modifier 1)
- TEC (tec protein tyrosine kinase)
- TJP3 (tight junction protein 3)
- TNFRSF10B (TNF receptor superfamily member 10b)
- TNFRSF1A (TNF receptor superfamily member 1A)
- TNFRSF6B (TNF receptor superfamily member 6b)
- TRIP10 (thyroid hormone receptor interactor 10)
- UBC (ubiquitin C)
- YES1 (YES proto-oncogene 1, Src family tyrosine kinase)

Set: FASLG
Fas ligand (TNF superfamily, member 6). This gene is a member of the tumor necrosis factor superfamily. The primary function of the encoded transmembrane protein is the induction of apoptosis triggered by binding to FAS. The FAS/FASLG signaling pathway is essential for immune system regulation, including activation-induced cell death (AICD) of T cells and cytotoxic T lymphocyte induced cell death. It has also been implicated in the progression of several cancers. Defects in this gene may be related to some cases of systemic lupus erythematosus (SLE). Alternatively spliced transcript variants have been described. [provided by RefSeq, Nov 2014] (NCBI Entrez Gene Database, 356)
Link: http://www.ncbi.nlm.nih.gov/gene/356
